Organism: Homo sapiens
Source: Enrichr library HuBMAP ASCT plus B augmented w RNAseq Coexpression
Set type: marker genes of a cell type
Resource: https://hubmapconsortium.github.io/ccf-asct-reporter/

Genes (101):
- IGHG2 (immunoglobulin heavy constant gamma 2 (G2m marker))
- P2RY14 (purinergic receptor P2Y14)
- IGLV3-19 (immunoglobulin lambda variable 3-19)
- TPSD1 (tryptase delta 1)
- KIT (KIT proto-oncogene, receptor tyrosine kinase)
- CLEC14A (C-type lectin domain containing 14A)
- RNASE1 (ribonuclease A family member 1, pancreatic)
- JCHAIN (joining chain of multimeric IgA and IgM)
- CD34 (CD34 molecule)
- IGKC (immunoglobulin kappa constant)
- CPA3 (carboxypeptidase A3)
- VSIG4 (V-set and immunoglobulin domain containing 4)
- IGHV3-74 (immunoglobulin heavy variable 3-74)
- HLA-DRA (major histocompatibility complex, class II, DR alpha)
- PLVAP (plasmalemma vesicle associated protein)
- IGHV5-51 (immunoglobulin heavy variable 5-51)
- SIGLEC1 (sialic acid binding Ig like lectin 1)
- MRC1 (mannose receptor C-type 1)
- IGHV3-21 (immunoglobulin heavy variable 3-21)
- CLEC3B (C-type lectin domain family 3 member B)
- GPR34 (G protein-coupled receptor 34)
- PECAM1 (platelet and endothelial cell adhesion molecule 1)
- C1QC (complement C1q C chain)
- IGHV3-7 (immunoglobulin heavy variable 3-7)
- ACVRL1 (activin A receptor like type 1)
- MAS1L (MAS1 proto-oncogene like, G protein-coupled receptor)
- VWF (von Willebrand factor)
- IGKV1-5 (immunoglobulin kappa variable 1-5)
- MS4A4A (membrane spanning 4-domains A4A)
- REM1 (RRAD and GEM like GTPase 1)
- IGKV1D-39 (immunoglobulin kappa variable 1D-39)
- IGLV2-8 (immunoglobulin lambda variable 2-8)
- IGKV3-11 (immunoglobulin kappa variable 3-11)
- IGHG3 (immunoglobulin heavy constant gamma 3 (G3m marker))
- IGLC1 (immunoglobulin lambda constant 1)
- LYVE1 (lymphatic vessel endothelial hyaluronan receptor 1)
- FPR3 (formyl peptide receptor 3)
- FCER1A (Fc epsilon receptor Ia)
- IGKV3-15 (immunoglobulin kappa variable 3-15)
- IGLV1-40 (immunoglobulin lambda variable 1-40)
- IGHA1 (immunoglobulin heavy constant alpha 1)
- CCL19 (C-C motif chemokine ligand 19)
- CXCL9 (C-X-C motif chemokine ligand 9)
- IGKV4-1 (immunoglobulin kappa variable 4-1)
- CCL14 (C-C motif chemokine ligand 14)
- CTSG (cathepsin G)
- SELP (selectin P)
- CCL18 (C-C motif chemokine ligand 18)
- CMA1 (chymase 1)
- ACKR1 (atypical chemokine receptor 1 (Duffy blood group))
- C1QB (complement C1q B chain)
- HLA-DPA1 (major histocompatibility complex, class II, DP alpha 1)
- TPSAB1 (tryptase alpha/beta 1)
- IGHV3-23 (immunoglobulin heavy variable 3-23)
- CCL13 (C-C motif chemokine ligand 13)
- F13A1 (coagulation factor XIII A chain)
- AIF1 (allograft inflammatory factor 1)
- GIMAP6 (GTPase, IMAP family member 6)
- CSF2RB (colony stimulating factor 2 receptor subunit beta)
- IGLV3-21 (immunoglobulin lambda variable 3-21)
- RAMP3 (receptor activity modifying protein 3)
- IGHV3-15 (immunoglobulin heavy variable 3-15)
- MYH11 (myosin heavy chain 11)
- IGHA2 (immunoglobulin heavy constant alpha 2 (A2m marker))
- CD93 (CD93 molecule)
- TMEM176A (transmembrane protein 176A)
- IGHV1-18 (immunoglobulin heavy variable 1-18)
- TYROBP (transmembrane immune signaling adaptor TYROBP)
- MS4A6A (membrane spanning 4-domains A6A)
- MMRN1 (multimerin 1)
- LTF (lactotransferrin)
- MS4A2 (membrane spanning 4-domains A2)
- CCL21 (C-C motif chemokine ligand 21)
- HDC (histidine decarboxylase)
- STAB1 (stabilin 1)
- IGKV3-20 (immunoglobulin kappa variable 3-20)
- SLC40A1 (solute carrier family 40 member 1)
- SIGLEC6 (sialic acid binding Ig like lectin 6)
- FOLR2 (folate receptor beta)
- C1QA (complement C1q A chain)
- CD4 (CD4 molecule)
- ADH1B (alcohol dehydrogenase 1B (class I), beta polypeptide)
- ITGA9 (integrin subunit alpha 9)
- HPGDS (hematopoietic prostaglandin D synthase)
- CD36 (CD36 molecule (CD36 blood group))
- MPEG1 (macrophage expressed 1)
- CLEC10A (C-type lectin domain containing 10A)
- IGKV1-9 (immunoglobulin kappa variable 1-9)
- MYCT1 (MYC target 1)
- GJA4 (gap junction protein alpha 4)
- TMEM176B (transmembrane protein 176B)
- DPT (dermatopontin)
- ERG (ETS transcription factor ERG)
- IGLV1-44 (immunoglobulin lambda variable 1-44)
- SERPING1 (serpin family G member 1)
- FGL2 (fibrinogen like 2)
- TPSB2 (tryptase beta 2)
- HLA-DPB1 (major histocompatibility complex, class II, DP beta 1)
- IGLC2 (immunoglobulin lambda constant 2)
- IGHG1 (immunoglobulin heavy constant gamma 1 (G1m marker))
- IGLC3 (immunoglobulin lambda constant 3 (Kern-Oz+ marker))

Set: Connective Tissue Mast Cell (id:133)
